E2F1 17053090 ChIP-ChIP MCF-7 Human
Homo sapiens, Enrichr library ChEA 2022

Study: PMID:17053090
Set type: target genes near binding peaks of a transcription factor in ChIP experiments
Resource: https://maayanlab.cloud/chea3/

Genes (1380):
A2ML1, AAAS, ABCA7, ABCC9, ABCD2, ABCG1, ABHD2, ABTB2, ACAD10, ACAT1, ACIN1, ACOT9, ACOX1, ACP2, ACR, ACVRL1, ACYP1, ADAM20, ADAM21, ADAMTS1, ADAMTS10, ADAMTS17, ADAMTS5, ADAT1, ADCY4,
ADCY6, ADIPOR2, ADPRHL1, ADRM1, AGBL2, AGPAT3, AHCY, AIP, AKAP10, AKAP11, AKAP3, AKAP8L, AKT1, ALDH3A1, ALDH3A2, ALDH6A1, ALDOA, ALDOC, ALG10, ALG9, ALOX12, ALPK2, ALPK3, ALX4, AMIGO2,
AMOTL1, ANAPC7, ANGPTL5, ANKFN1, ANKFY1, ANKRD11, ANKRD27, AOC2, AP1G1, AP2A2, AP2S1, APBA2, APCDD1, APIP, APLN, APOD, APOL3, AQP9, ARHGAP11A, ARHGAP17, ARHGAP20, ARHGAP23, ARHGAP6, ARHGEF18, ARID2,
ARID3B, ARMCX5, ARNT2, ARR3, ASCL1, ATF7IP, ATN1, ATP2A1, ATP6V0D1, ATP6V1D, ATP9B, ATXN3, ATXN3L, B3GAT1, BACE1, BAZ2A, BBS4, BCL11B, BCL2, BCL2L13, BCOR, BCORL1, BCR, BET1L, BIRC2,
BLCAP, BLM, BLOC1S1, BLVRB, BMP2, BMX, BRCA1, BRIP1, BSCL2, BTBD3, BTK, BUB1B, C1QL4, C1QTNF5, C3, CA5B, CABLES1, CACNA1C, CACNA1G, CACNB1, CACNB3, CACNG3, CALCOCO1, CAMTA2, CAND1,
CAPN3, CAPN6, CAPNS2, CAPS2, CARD14, CASC3, CASK, CASKIN2, CBFA2T2, CBR3, CBX5, CBX8, CCBE1, CCDC34, CCL16, CCL17, CCL2, CCL4, CCL4L2, CCL7, CCNB1IP1, CCNB2, CCNL2, CCNT1, CCPG1,
CD226, CD59, CD9, CDADC1, CDC27, CDC6, CDCA3, CDCA5, CDH13, CDH26, CDK4, CDK8, CDKL5, CDKN1B, CEACAM3, CEP152, CEP164, CETN2, CFL2, CHD3, CHD4, CHD8, CHEK1, CHEK2, CHGA,
CHM, CHMP2A, CHRDL1, CHRDL2, CHRM5, CHRNA5, CHST1, CHST4, CHST5, CHSY1, CIB1, CIC, CIITA, CITED1, CKAP4, CLCN5, CLCN7, CLDN14, CLDN2, CLDN8, CLIC2, CLIC6, CLN6, CLUL1, CMTM2,
CNDP2, CNGB1, CNOT1, CNOT3, CNTN1, CNTNAP4, COG1, COL18A1, COL4A1, COL4A2, COMMD6, COMMD9, COPS3, CPEB1, CPNE1, CRADD, CRLF3, CRTC3, CRX, CRY1, CRY2, CRYAB, CRYBA1, CRYZL1, CSF2RA,
CST11, CTDSPL2, CTPS2, CTRL, CUL4B, CYB5R3, CYFIP1, CYP2A6, CYP2A7, CYP2R1, CYP4F2, CYSLTR1, DAAM1, DCAKD, DCC, DCPS, DCTN2, DCX, DDB1, DDI1, DDT, DDX10, DDX11, DDX19A, DDX28,
DDX42, DDX47, DDX55, DEFB108B, DERA, DET1, DGCR2, DGKH, DGKZ, DHODH, DHPS, DHRS1, DHRS7B, DHRSX, DHX34, DHX40, DIAPH2, DIAPH3, DIDO1, DKC1, DLEU7, DLG2, DLG3, DMD, DNAH10,
DNAH17, DNAH3, DNAH9, DNAJA4, DNAJC17, DNAJC3, DNAJC7, DNAL4, DNASE1L1, DOCK11, DOCK9, DPAGT1, DPF3, DPH1, DPM1, DPP8, DPY19L2, DRG1, DRP2, DSC3, DSTN, DTNA, DTX3, DUSP21, DUSP9,
DUT, DVL2, DYRK1B, E2F1, E2F8, EDA2R, EED, EEF1G, EEF2, EFHC2, EFS, EGFL6, EIF1, EIF2S2, EIF4B, EIF4ENIF1, ELK1, ELL3, ELOF1, EML2, ENOSF1, EP300, EP400, EPB41L1, EPB41L3,
EPN3, EPS8, ERBB3, ERCC4, ERCC5, ERG, ERH, ESCO1, ESD, ESPL1, ESR2, ESRRA, ESRRB, ETFA, ETFB, ETV2, EXOC5, EXPH5, EXT2, F8, FAH, FAM76B, FAM81A, FANCB, FBF1,
FBL, FBXL20, FBXO22, FBXO31, FBXO33, FBXO7, FCHSD2, FDXR, FGD6, FGF14, FHL1, FHOD1, FHOD3, FLCN, FLT1, FMNL3, FOXA1, FOXJ1, FOXP3, FOXR2, FREM2, FRS2, FUNDC2, FUS, FUT4,
FXYD5, FXYD6, G6PD, GAB2, GABRA3, GABRQ, GAGE5, GAGE8, GALC, GALNS, GALNT8, GAN, GANAB, GART, GAS2, GAS7, GATA1, GDAP1L1, GDPD2, GDPD5, GEMIN4, GGA2, GGA3, GGN, GIPR,
GIT2, GJB6, GK, GLDN, GLG1, GLP2R, GLRA2, GLRX5, GLS2, GMFG, GNA13, GNAS, GNB1L, GNG2, GNPNAT1, GNPTAB, GNS, GOLGA8A, GPC3, GPHB5, GPI, GPKOW, GPR19, GPRASP1, GPRASP2,
GPRC5D, GRAP2, GRIN2B, GRPR, GRWD1, GSC, GSG1, GTF2A1, GTF2F2, HBG2, HCCS, HDAC6, HDAC8, HDHD2, HEPH, HEPHL1, HERC1, HERC2, HERPUD1, HES7, HEXIM2, HIGD1B, HIPK3, HIPK4, HMBS,
HNF4A, HORMAD2, HOXB2, HOXB6, HOXC13, HOXC9, HPS4, HPX, HSD17B12, HSPH1, HTR3A, HYOU1, ICAM1, IDH3B, IFT140, IFT81, IGBP1, IGF1, IGF1R, IGFBP6, IGSF9B, IL16, IL18, IL1RAPL1, IL1RAPL2,
IL4I1, IMP3, IMPA2, ING4, IRF3, ISL2, ISOC2, ITGA11, ITGBL1, ITM2A, JAG1, JAM2, JAM3, JOSD1, JPH3, JUP, KATNAL1, KBTBD6, KCNA1, KCNA5, KCNAB3, KCNC1, KCNC2, KCNE1, KCNE3,
KCNJ1, KCNJ15, KCNJ16, KCNJ4, KCNJ8, KCNK10, KCTD10, KIAA0753, KIF18A, KIF22, KIF2B, KIF5A, KITLG, KLF2, KLF5, KLF8, KLHDC2, KLHL4, KLK13, KLK4, KRAS, KRT12, KRTAP1-3, KRTAP10-12, KRTAP10-3,
KRTAP11-1, KRTAP13-1, KRTAP19-4, KRTAP3-1, KRTAP4-8, KRTAP6-1, KRTAP6-3, KRTAP9-3, KRTAP9-4, KSR2, L1CAM, L3MBTL4, LACRT, LCP1, LENG1, LENG9, LETMD1, LGALS13, LGALS14, LGALS4, LGI4, LGR4, LHFPL1, LHX5, LIG1,
LILRB4, LIMK2, LINS1, LIPC, LLGL2, LMAN1L, LMBR1L, LMO1, LMO2, LMO3, LPO, LPXN, LRFN5, LRIG3, LRP1, LRP6, LRRC51, LRRC57, LRRK1, LTA4H, LTBP4, LUZP2, LUZP4, LYPD5, M6PR,
MADD, MAFB, MAGEB2, MAGEB4, MAGEE2, MAGEH1, MAML2, MAN2B1, MANSC1, MAP2K6, MAP3K12, MAP3K15, MAP4K1, MAP6, MAPK4, MAPK7, MAPRE1, MAPRE2, MAPT, MARK2, MATK, MB, MBNL3, MBP, MBTPS2,
MCTP2, MECP2, MED12, MED19, MED31, MED6, MED9, MEIS2, MESP1, METRNL, METTL3, METTL4, MGA, MGST1, MIA, MICAL2, MICAL3, MID1, MID1IP1, MIPEP, MLLT1, MLLT6, MLXIP, MMP1, MMP28,
MN1, MNAT1, MNS1, MNT, MOAP1, MON1B, MORC2, MPPE1, MRGPRX4, MRM1, MRPL10, MRPL17, MRPL21, MRPL27, MRPL45, MRPL48, MRPL51, MS4A10, MS4A5, MS4A7, MSI2, MSRB3, MT1B, MTA2, MTCP1,
MTHFS, MTMR1, MTMR2, MTMR4, MTMR8, MTNR1B, MUC15, MUC16, MUC2, MUC6, MXRA5, MYH10, MYH6, MYH9, MYO18A, MYO5B, MYO9A, MYOCD, NAB2, NAGA, NAGLU, NAP1L2, NAP1L3, NAPG, NAT9,
NAV2, NAV3, NCF4, NCOA6, NCOR1, NDEL1, NDP, NDUFAF1, NDUFB11, NDUFV2, NECAP1, NEDD1, NEDD4, NEDD4L, NEFH, NETO1, NETO2, NEUROD4, NF1, NFAT5, NFIX, NFRKB, NGRN, NHS, NKRF,
NLGN3, NONO, NOS1, NPAS3, NPAS4, NPAT, NPC2, NQO1, NR0B1, NR1D1, NR1H4, NRGN, NRL, NRXN2, NRXN3, NTAN1, NTF3, NTHL1, NTN4, NTRK3, NTS, NUDT10, NUDT21, NUDT4, NUMA1,
NUP50, NUP85, NUP98, NXF1, NXN, NXT1, NXT2, NYX, OAS3, OGT, OLFML1, ONECUT2, OR10A2, OR10A5, OR10A7, OR10AD1, OR10H1, OR10S1, OR11G2, OR13H1, OR1G1, OR1S2, OR2AG1, OR2AG2, OR2C1,
OR2D3, OR2Z1, OR4A15, OR4B1, OR4C15, OR4C3, OR4C6, OR4D1, OR4D11, OR4D6, OR4F6, OR4K1, OR4K15, OR4M2, OR4X2, OR51B4, OR51B5, OR51D1, OR51F1, OR51F2, OR51I1, OR51I2, OR51M1, OR51T1, OR51V1,
OR52A1, OR52B2, OR52D1, OR52E2, OR52M1, OR52N1, OR56A3, OR56B4, OR5A1, OR5AK2, OR5AU1, OR5M1, OR5M11, OR5P2, OR6C2, OR6C4, OR6C74, OR6X1, OR7A10, OR7A17, OR7C2, OR7G1, OR8A1, OR8B4, OR8D1,
OR8D2, OR8H2, OR8H3, OR8I2, OR8S1, OR9Q1, OR9Q2, OSBP2, OSBPL1A, OSGEP, OTOP3, OTUD5, OTX2, OXGR1, PA2G4, PAF1, PAPOLA, PARD6B, PAWR, PAX1, PAX9, PC, PCDH11X, PCDH17, PCDH19,
PCDH8, PCGF2, PCNA, PCTP, PCYT1B, PDE1B, PDE3A, PDHA1, PDK3, PDZRN4, PEG3, PELI2, PELP1, PER1, PEX16, PFKFB1, PFKM, PHB2, PHC1, PHF12, PHF21A, PHF5A, PHF6, PHKA1, PHKA2,
PHLDA1, PHLDB1, PICALM, PIGA, PIK3R2, PIN4, PIR, PITPNB, PIWIL1, PJA1, PKD1L3, PKNOX2, PLCB1, PLCB4, PLCG1, PLCZ1, PLEKHG2, PLP1, PLXDC1, PMFBP1, PNCK, PNKP, PNPO, POFUT2, POLA2,
POLD3, POLDIP3, POLE, POLE2, POLG, POLI, POLR3K, POMT2, POP4, PPARA, PPIB, PPM1D, PPP1R13L, PPP1R16B, PPP1R1B, PPP2R1A, PPP2R3B, PPP2R5C, PPP2R5E, PRCP, PRDM10, PRDM15, PRDX2, PRDX4, PRG2,
PRH1, PRH2, PRKAB1, PRKAG1, PRKCG, PRKCH, PRND, PRPF19, PRPS1, PRR4, PRRG3, PRTG, PSMC3, PSMC4, PSMC6, PSMD3, PSMF1, PTGER2, PTMS, PTPRB, PTPRM, PTPRS, QRICH2, RAB1B, RAB27A,
RAB30, RAB31, RAB38, RAB3D, RAB5B, RAB5C, RAB8A, RABAC1, RALBP1, RAN, RAP2A, RAP2C, RARG, RASD1, RASGRP1, RASGRP4, RAX, RBBP9, RBL1, RBM11, RBM14, RBM23, RBM25, RBMX, RCBTB1,
RCBTB2, RCE1, RDX, RECQL, RECQL5, RFC3, RFC5, RFX4, RGS9, RHOF, RIC3, RIC8B, RIPK4, RIT2, RNASE4, RNASE7, RNF111, RNF121, RNF157, RNF169, RNF26, RNF34, RNF41, RNF43, RNF6,
RNPS1, ROBO3, RORA, RP2, RPA4, RPGR, RPL17, RPL18A, RPL21, RPL26, RPL3, RPL38, RPL39, RPL41, RPLP1, RPS13, RPS16, RPS17, RPS2, RPS25, RPS27L, RPUSD4, RRBP1, RRM1, RTN1,
RTTN, RUNX1, SACK1E, SACS, SAMD14, SAP18, SART3, SATL1, SAV1, SAXO6, SBF2, SBNO1, SCAMP5, SCARF1, SCGB2A2, SCML1, SCN4B, SCN8A, SCO1, SCPEP1, SDC4, SDCBP2, SEC14L1, SEC14L2, SELPLG,
SENP1, SEPHS2, SERF2, SERPINA11, SERPINA5, SERPINA7, SERPINB13, SERPINB7, SF3A1, SF3B2, SFI1, SGSH, SGTA, SH3GL1, SHANK1, SHCBP1, SHF, SHKBP1, SIN3A, SIRPB1, SIRT2, SIRT3, SIX6, SLC12A6, SLC14A2,
SLC1A2, SLC22A17, SLC23A2, SLC25A14, SLC25A18, SLC27A2, SLC2A10, SLC2A13, SLC2A14, SLC2A4, SLC35A2, SLC35H1, SLC37A2, SLC37A4, SLC38A1, SLC38A2, SLC38A5, SLC3A2, SLC41A2, SLC43A1, SLC6A13, SLC6A14, SLC6A4, SLC6A5, SLC7A1,
SLC7A8, SLC8A3, SLC9A6, SLITRK4, SLITRK5, SMAD4, SMAD9, SMARCD2, SMOX, SMPD3, SMPX, SMS, SMTN, SNAP25, SNAP29, SNAPC1, SNRPF, SNRPN, SNW1, SNX12, SNX19, SNX5, SOX5, SP1, SPAG7,
SPAG9, SPATA13, SPATA20, SPG7, SPIRE1, SPRED1, SPRY3, SPTLC2, SRP14, SRRM2, SRXN1, SSH1, SSH2, SSRP1, SSTR2, ST8SIA2, STAB2, STAC3, STAG2, STARD13, STARD5, STARD6, STAT2, STK24, STK33,
STOML1, STRN4, STX10, STX16, SULF2, SUOX, SUPT4H1, SV2B, SYCP2, SYNE2, SYNJ1, SYT13, SYT16, SYTL2, SYTL4, TAF1, TAF10, TANC2, TAOK2, TBC1D15, TBC1D21, TBCD, TBK1, TBX3, TBX5,
TCEAL1, TCEAL8, TCF15, TCF20, TCL1B, TCP10L, TDG, TDRD9, TEAD2, TEAD4, TEKT3, TEP1, TEX101, TEX2, TEX9, TFDP1, TGFB3, TGM1, TGM2, TGM3, TGM5, TGM7, THAP10, THBS1, TIAM1,
TIMELESS, TIMM17B, TIMM22, TIMM50, TIMM8B, TIMM9, TINF2, TK1, TK2, TLCD1, TLR7, TM2D3, TM7SF3, TM9SF1, TM9SF2, TMC3, TMCC3, TMED8, TMEM100, TMEM102, TMEM106C, TMEM107, TMEM31, TMEM62, TMEM88,
TMEM9B, TMPO, TMPRSS3, TNFRSF19, TNFRSF1A, TNPO2, TNRC6C, TOB1, TOP3A, TP53, TP53BP1, TPM1, TPP2, TRA, TRAPPC2, TRAPPC6A, TRHDE, TRIM3, TRIM37, TRIM6, TRIM68, TRIP11, TRMT5, TRO, TRPC4,
TRPC5, TRPM1, TRPM7, TSC22D1, TSFM, TSG101, TSHR, TSLIG3B, TSPAN3, TSPYL2, TSR1, TSSC4, TSSK4, TTC17, TTC23, TUB, TUBA8, TUBGCP5, TUBGCP6, TUFM, TULP3, TXN2, TXNDC11, TXNDC2, TXNL4B,
TXNRD1, U2AF1L4, UACA, UBB, UBC, UBE2C, UBE2S, UBE2Z, UBL3, UBL7, UCHL3, UMOD, UMODL1, UPF3B, UQCRC2, USH1C, USP12, USP14, USP18, USP30, USP31, USP36, USP43, USP51, USPL1,
UXT, VAC14, VAPA, VCF1, VDR, VKORC1, VPS29, VPS35, VPS4B, VRK1, VRK3, VSIG1, VSIG2, VSIG4, VTN, VWF, WAS, WBP11, WDR44, WDR59, WFDC6, WIPI1, WNK1, WNK3, WNT11,
WNT5B, WSB2, WWOX, WWP2, XBP1, XRCC1, XRN2, XRRA1, YES1, YLPM1, YWHAH, YY2, ZC3H12C, ZCCHC14, ZCCHC2, ZDHHC13, ZFHX2, ZFP1, ZFP36L1, ZIM2, ZMAT1, ZMAT5, ZMYM3, ZNF132, ZNF133,
ZNF135, ZNF140, ZNF154, ZNF175, ZNF18, ZNF180, ZNF185, ZNF19, ZNF20, ZNF215, ZNF224, ZNF226, ZNF227, ZNF23, ZNF236, ZNF24, ZNF264, ZNF28, ZNF287, ZNF331, ZNF334, ZNF335, ZNF341, ZNF345, ZNF384,
ZNF397, ZNF41, ZNF417, ZNF420, ZNF423, ZNF45, ZNF516, ZNF521, ZNF527, ZNF528, ZNF530, ZNF548, ZNF551, ZNF558, ZNF567, ZNF569, ZNF574, ZNF577, ZNF585A, ZNF587, ZNF609, ZNF610, ZNF667, ZNF668, ZNF81,
ZNF83, ZNHIT2, ZNRF3, ZSCAN2, ZZEF1
